GO term: endoplasmic reticulum mannose trimming
Species: Candidozyma auris
Database: Gene Ontology annotations
Description: Any protein alpha-1,2-demannosylation that takes place in the endoplasmic reticulum quality control compartment (ERQC).
Identifier: GO:1904380
Synonyms: ER mannose trimming; ER protein alpha-1,2-demannosylation; protein alpha-1,2-demannosylation in endoplasmic reticulum; protein alpha-1,2-demannosylation in endoplasmic reticulum quality control compartment; protein alpha-1,2-demannosylation in ER; protein alpha-1,2-demannosylation in ER quality control compartment
Parent terms: is a protein alpha-1,2-demannosylation
Aspect: biological process
Evidence codes: IEA electronic annotation

Genes annotated directly (2):
- B9J08_001301: acts upstream of or within, IEA
- B9J08_002155: acts upstream of or within, IEA
